# PMC6193168 F5

Organism: Homo sapiens
Source: Enrichr library PFOCR Pathways 2023
Set type: genes read from a pathway figure of a published paper
Resource: https://pfocr.wikipathways.org/

Genes (9):
- BMP2 (bone morphogenetic protein 2)
- BMPR2 (bone morphogenetic protein receptor type 2)
- LAMP1 (lysosome associated membrane protein 1)
- LAMP2 (lysosome associated membrane protein 2)
- RUNX2 (RUNX family transcription factor 2)
- SMAD1 (SMAD family member 1)
- SMAD4 (SMAD family member 4)
- SMAD5 (SMAD family member 5)
- SMURF1 (SMAD specific E3 ubiquitin protein ligase 1)

Study: PMC6193168
